Organism: Homo sapiens
Source: miEAA, NPInter mature

microRNAs (89):
- hsa-miR-342-3p
- hsa-miR-1252-5p
- hsa-miR-548c-3p
- hsa-miR-548k
- hsa-miR-155-3p
- hsa-miR-551a
- hsa-miR-27b-3p
- hsa-miR-559
- hsa-miR-26a-1-3p
- hsa-miR-9-3p
- hsa-miR-4276
- hsa-miR-3202
- hsa-miR-4264
- hsa-miR-193b-3p
- hsa-miR-582-3p
- hsa-miR-548j-5p
- hsa-miR-513a-3p
- hsa-miR-3119
- hsa-miR-548h-5p
- hsa-miR-548d-3p
- hsa-miR-340-3p
- hsa-miR-27a-3p
- hsa-miR-3120-3p
- hsa-miR-105-3p
- hsa-miR-548b-3p
- hsa-miR-199a-3p
- hsa-miR-449b-3p
- hsa-miR-320b
- hsa-miR-1262
- hsa-miR-548v
- hsa-miR-518a-3p
- hsa-miR-26a-2-3p
- hsa-miR-320c
- hsa-miR-1266-5p
- hsa-miR-33a-3p
- hsa-miR-1290
- hsa-miR-320d
- hsa-miR-129-2-3p
- hsa-miR-512-3p
- hsa-miR-520d-3p
- hsa-miR-3126-3p
- hsa-miR-525-3p
- hsa-miR-548n
- hsa-miR-100-3p
- hsa-miR-873-5p
- hsa-miR-450b-3p
- hsa-miR-613
- hsa-miR-1258
- hsa-miR-548l
- hsa-miR-216a-3p
- hsa-miR-409-3p
- hsa-miR-877-3p
- hsa-miR-199b-3p
- hsa-miR-524-3p
- hsa-miR-103a-2-5p
- hsa-miR-2053
- hsa-miR-493-3p
- hsa-miR-545-3p
- hsa-miR-3185
- hsa-miR-563
- hsa-miR-1-3p
- hsa-miR-323b-3p
- hsa-miR-142-3p
- hsa-miR-367-3p
- hsa-miR-206
- hsa-miR-608
- hsa-miR-149-3p
- hsa-miR-561-3p
- hsa-miR-3143
- hsa-miR-380-3p
- hsa-miR-1283
- hsa-miR-548w
- hsa-miR-590-3p
- hsa-miR-186-3p
- hsa-miR-128-3p
- hsa-miR-320a-3p
- hsa-miR-198
- hsa-miR-4302
- hsa-miR-527
- hsa-miR-3147
- hsa-miR-548a-5p
- hsa-miR-23a-3p
- hsa-miR-760
- hsa-miR-548i
- hsa-miR-92a-1-5p
- hsa-miR-3140-3p
- hsa-miR-651-5p
- hsa-miR-3170
- hsa-miR-330-3p

microRNA set: ANP32B
